Organism: Homo sapiens
Source: Gene Ontology annotations
Aspect: biological process
Evidence codes: IDA direct assay; IEA electronic annotation

Genes annotated directly (1):
- ACSF3 (acyl-CoA synthetase family member 3): involved in, IDA PMID:21642549; IDA PMID:21846720; IEA

GO term: malonate catabolic process
The chemical reactions and pathways resulting in the breakdown of malonate, the propanedioate ion.
Identifier: GO:0090410
Parent terms: is a dicarboxylic acid catabolic process
